Organism: Homo sapiens
Source: CellMarker 2.0
Tissue: Peripheral blood
Condition: normal

Marker genes (5):
- CD27 (CD27 molecule): experiment (PMID 34594342)
- CD19 (CD19 molecule): experiment (PMID 34594342)
- MS4A1 (membrane spanning 4-domains A1): reported as CD20; experiment (PMID 34594342)
- IgD: experiment (PMID 34594342)
- CD40LG (CD40 ligand): experiment (PMID 34594342)

Cell type: Marginal zone(MZ)-like B cell, Peripheral blood
Papers: Differential DNA Damage Response of Peripheral Blood Lymphocyte Populations. Frontiers in immunology 2021 (PMID 34594342)
